Phenotype: proventriculus inner layer
Species: Drosophila melanogaster
Database: FlyBase phenotype annotations (phenotypic class, or the anatomical structure affected)
Description: The inner layer of the proventriculus, produced from the invagination of the posterior region of the esophagus (foregut). It is formed by a simple low cuboidal epithelium. The cuticle the lines the inner wall is thicker than other regions in the cardia, and it forms several longitudinal folds, causing the esophageal lumen to appear irregular in cross section.
Identifier: FBbt:00005753
Synonyms: inner wall of the cardia
Parent terms: is a gut epithelial section; part of proventriculus; part of foregut epithelium

Genes whose perturbation gives this phenotype (2):
- dve (defective proventriculus): dve<01738> PMID:10349623
- if (inflated): if<B4> PMID:9585424
